negative regulation of DNA binding
Homo sapiens, Harmonizome dataset GO Biological Process Annotations 2023

Any process that stops or reduces the frequency, rate or extent of DNA binding. DNA binding is any process in which a gene product interacts selectively with DNA (deoxyribonucleic acid). (Gene Ontology, GO_0043392)

Link: http://amigo.geneontology.org/amigo/term/GO_0043392
Set type: biological process
Association: gene-biological process associations from curated gene annotations
Measurement: association by literature curation

Genes (30):
CPNE1, E2F1, GATA1, GZMA, HABP4, HEY1, HEY2, HMGA2, IFI16, ILRUN, JAK2, JUN, KDM1A, LEF1, MAD2L2, MDFI, MSX2, NFKBIA, PER2, RSF1, SIN3A, SMO, SOX11, SP100, SUMO1,
SUMO3, SUMO4, TFAP4, TNKS, ZNF675
